# peb

Organism: Drosophila melanogaster
Source: FlyEnrichr library GO Molecular Function 2018
Set type: genes annotated to a Gene Ontology molecular function

Genes (141):
aly, apt, Aptx, aust, Bap60, BEAF-32, Blimp-1, Blm, brk, Bro, C15, Camta, CG10321, CG10336, CG10366, CG11788, CG14710, CG14711, CG2116, CG30020, CG3032, CG3065, CG32121, CG32202, CG3281,
CG3328, CG44002, CG5641, CG6791, CG7423, CG7987, CG8944, cocoon, crm, crp, dpn, Dref, dup, dve, dwg, dysf, E(spl)m5-HLH, E(spl)mbeta-HLH, E(spl)mdelta-HLH, E2f1, Eip75B, Elba2, erm, esg, eve,
ewg, exd, foxo, Gug, GV1, His2B:CG33868, His2B:CG33880, His2B:CG33882, His2B:CG33884, His2B:CG33886, His2B:CG33888, His2B:CG33890, His2B:CG33892, His2B:CG33894, His2B:CG33896, His2B:CG33898, His2B:CG33900, His2B:CG33902, His2B:CG33904, His2B:CG33906, His2B:CG33908, His2B:CG33910, Hrb27C, insv, Kah,
kay, Kr, Ku80, lilli, lz, Mad, mael, mamo, mbl, Mcm10, Med, mei-9, MESR4, Mitf, msl-1, msl-2, mtDNA-helicase, nbs, nht, odd, Odj, onecut, Orc3, ouib, pdm2,
pho, phol, pic, Plzf, Pms2, PNKP, pnr, pnt, RecQ4, RecQ5, RfC3, RfC4, rn, RPA1, sens-2, sna, Sp1, spn-A, spn-D, Spps, Spt3, sqd, sqz, srp, Sry-delta,
Su(H), Su(var)2-HP2, Surf6, Tdg, Top2, tos, Trf, trh, Trl, trsn, tsh, ttk, twi, usp, Utx, Xpac
